Pallor and flushing
Homo sapiens, Enrichr library PheWeb 2019

Set type: genes mapped to variants associated with a trait
Resource: http://pheweb.sph.umich.edu/

Genes (14):
- NDN (necdin, MAGE family member)
- MMUT (methylmalonyl-CoA mutase)
- RSPO3 (R-spondin 3)
- AADAT (aminoadipate aminotransferase)
- EDIL3 (EGF like and discoidin domains 3)
- COL4A2 (collagen type IV alpha 2 chain)
- TNMD (tenomodulin)
- HIPK3 (homeodomain interacting protein kinase 3)
- SMNDC1 (survival motor neuron domain containing 1)
- USH1C (USH1 protein network component harmonin)
- SPATA17 (spermatogenesis associated 17)
- NMNAT3 (nicotinamide nucleotide adenylyltransferase 3)
- IQSEC1 (IQ motif and Sec7 domain ArfGEF 1)
- AIPL1 (AIP like 1 HSP90 co-chaperone)
